phagocytosis, recognition
Homo sapiens, Harmonizome dataset GO Biological Process Annotations 2015

The initial step in phagocytosis involving adhesion to bacteria, immune complexes and other particulate matter, or an apoptotic cell and based on recognition of factors such as bacterial cell wall components, opsonins like complement and antibody or protein receptors and lipids like phosphatidyl serine, and leading to intracellular signaling in the phagocytosing cell. (Gene Ontology, GO_0006910)

Link: http://amigo.geneontology.org/amigo/term/GO:0006910
Set type: biological process

Genes (11):
MEGF10 PEAR1 CD36 FCN2 COLEC12 SCARB1 JMJD6 MFGE8 CLEC7A FCN3 FCN1
